Xrcc3
Mus musculus, miEAA, miRTarBase mature

microRNAs (14):
mmu-miR-466i-5p, mmu-miR-511-3p, mmu-miR-297b-5p, mmu-miR-466e-5p, mmu-miR-297c-5p, mmu-miR-466d-5p, mmu-miR-466p-5p, mmu-miR-466k, mmu-miR-1198-5p, mmu-miR-297a-5p, mmu-miR-881-3p, mmu-miR-466a-5p, mmu-miR-1187, mmu-miR-466l-5p
